Kinase: IGF1R (insulin like growth factor 1 receptor)
Organism: Homo sapiens
Source: PTMsigDB
Category: kinase substrate sites from in vitro kinase-to-phosphosite screens

Substrates and sites (44):
- BAIAP2 (BAR/IMD domain containing adaptor protein 2): Y164
- BAIAP2L1 (BAR/IMD domain containing adaptor protein 2 like 1): Y380
- BCLAF1 (BCL2 associated transcription factor 1): Y784; Y381
- CAP1 (cyclase associated actin cytoskeleton regulatory protein 1): Y43
- CAPZB (capping actin protein of muscle Z-line subunit beta): Y232
- CFAP97 (cilia and flagella associated protein 97): Y292
- CHERP (calcium homeostasis endoplasmic reticulum protein): Y903
- CHMP5 (charged multivesicular body protein 5): Y94
- DAB2 (DAB adaptor protein 2): Y321
- DENR (density regulated re-initiation and release factor): Y27
- DNAJC2 (DnaJ heat shock protein family (Hsp40) member C2): Y90
- EEF1A2 (eukaryotic translation elongation factor 1 alpha 2): Y29
- EHBP1L1 (EH domain binding protein 1 like 1): Y1362
- EIF4A3 (eukaryotic translation initiation factor 4A3): Y155
- GAB1 (GRB2 associated binding protein 1): Y657
- GTF2F2 (general transcription factor IIF subunit 2): Y124
- GYG1 (glycogenin 1): Y315
- H0Y6A0: Y196
- HNRNPU (heterogeneous nuclear ribonucleoprotein U): Y783
- HSP90B1 (heat shock protein 90 beta family member 1): Y677
- IGF1R (insulin like growth factor 1 receptor): Y1346; Y1161
- LRRFIP1 (LRR binding FLII interacting protein 1): Y541
- MTPN (myotrophin): Y21
- MYO1E (myosin IE): Y961; Y7; Y9
- NME2 (NME/NM23 nucleoside diphosphate kinase 2): Y167
- P0DN76: Y4
- PALMD (palmdelphin): Y60
- PSMD9 (proteasome 26S subunit, non-ATPase 9): Y41
- Q6ZSR9: Y28
- RPL23A (ribosomal protein L23a): Y74
- RPL27A (ribosomal protein L27a): Y52
- RPL4 (ribosomal protein L4): Y264
- RPS26 (ribosomal protein S26): Y62
- RPSA (ribosomal protein SA): Y156
- SERBP1 (SERPINE1 mRNA binding protein 1): Y207
- SF3B2 (splicing factor 3b subunit 2): Y371
- SNRNP70 (small nuclear ribonucleoprotein U1 subunit 70): Y146
- SPART (spartin): Y628
- SPTBN1 (spectrin beta, non-erythrocytic 1): Y493
- SRRM2 (serine/arginine repetitive matrix 2): Y1049
- TBCA (tubulin folding cofactor A): Y48
- TRIOBP (TRIO and F-actin binding protein): Y173
- WARS1 (tryptophanyl-tRNA synthetase 1): Y316
- YTHDF2 (YTH N6-methyladenosine RNA binding protein F2): Y37
